Gene list: mitotic recombination (GO:0006312)
Species: Danio rerio
Database: FishEnrichr library GO Biological Process 2018
Set type: genes annotated to a Gene Ontology biological process

Genes (9):
- brca2 (BRCA2 DNA repair associated)
- dmc1 (DNA meiotic recombinase 1)
- ercc1 (ERCC excision repair 1, endonuclease non-catalytic subunit)
- msh2 (mutS homolog 2 (E. coli))
- msh3 (mutS homolog 3 (E. coli))
- rad50 (RAD50 homolog, double strand break repair protein)
- rad51 (RAD51 recombinase)
- rad52 (RAD52 homolog, DNA repair protein)
- snrnp40 (small nuclear ribonucleoprotein 40 (U5))
